Phenotype: Aplasia of the nasal bone
Species: Homo sapiens
Database: Human Phenotype Ontology gene annotations
Description: Absence of the nasal bone.
Identifier: HP:0010941
Synonyms: Failure of development of the nasal bone; Lack of development of the nasal bone
Parent terms: is a Aplasia/Hypoplasia of the nasal bone

Genes with this phenotype in their diseases (5):
- ALX4 (ALX homeobox 4): frontonasal dysplasia with alopecia and genital anomaly (OMIM:613451, 1/2)
- PDGFRB (platelet derived growth factor receptor beta): acroosteolysis-keloid-like lesions-premature aging syndrome (OMIM:601812, 1/4)
- PPP1R12A (protein phosphatase 1 regulatory subunit 12A): genitourinary and/or brain malformation syndrome (OMIM:618820, 1/12)
- SIX3 (SIX homeobox 3): holoprosencephaly 2 (OMIM:157170, 1/4)
- TONSL (tonsoku like, DNA repair protein): SPONASTRIME dysplasia (ORPHA:93357, occasional)
